Organism: Homo sapiens
Source: Alliance of Genome Resources disease annotations
Evidence codes: IAGP association of genotype and phenotype

Associated genes (1):
- TSEN54 (tRNA splicing endonuclease subunit 54): implicated, IAGP

Disease: pontocerebellar hypoplasia type 5
A pontocerebellar hypoplasia that is characterized by severe olivopontocerebellar hypoplasia and degeneration leading to early lethality, has material basis in autosomal recessive inheritance of mutation in the TSEN54 gene.
Identifier: DOID:0060274
Synonyms: fetal-onset olivopontocerebellar hypoplasia; PCH5
Parent terms: is a pontocerebellar hypoplasia
